Organism: Homo sapiens
Source: Orphanet rare diseases and associated genes

Associated genes (2):
- MYMK (myomaker, myoblast fusion factor): disease-causing germline mutation(s), PMID:28681861
- MYMX (myomixer, myoblast fusion factor): disease-causing germline mutation(s) (loss of function), PMID:35642635

Disease: Carey-Fineman-Ziter syndrome
A rare multiple congenital anomalies/dysmorphic syndrome characterized by non-specific or central hypotonia, Moebius sequence (bilateral congenital facial palsy with impairment of ocular abduction), Pierre-Robin sequence (micrognathia, glossoptosis, and high-arched or cleft palate), congenital myopathy, developmental delay and failure to thrive. Intellectual disability have also been reported in some patients. Variable clinical features may include macro/micro or plagiacephaly, facial dysmorphism, brain anomalies, septal defects, respiratory insufficiency, gastrointestinal problems including poor/absent swallowing, joint contactures, tapering fingers, clubfoot and scoliosis.
Identifier: ORPHA:1358
Parent terms: is a Orofacial clefting syndrome; is a Multiple congenital anomalies/dysmorphic syndrome-intellectual disability; is a Congenital myopathy; is a Genetic multiple congenital anomalies/dysmorphic syndrome-intellectual disability
